Organism: Rattus norvegicus
Source: miRecords validated targets

Validated targets (1):
- Vim (vimentin): PMID 18258830

microRNA: rno-let-7b
